# scalp-ear-nipple syndrome

Organism: Danio rerio
Source: Alliance of Genome Resources disease annotations
Evidence codes: IEA electronic annotation

An ectodermal dysplasia characterized by cutis aplasia of the scalp, breast anomalies that range from hypothelia or athelia to amastia, and minor anomalies of the external ears that has material basis in heterozygous mutation in the KCTD1 gene on chromosome 18q11.2.

Associated genes (1):
- kctd1 (potassium channel tetramerization domain containing 1): implicated via orthology, IEA based on KCTD1 (Hsa), Kctd1 (Mmu)

Identifier: DOID:0111550
Synonyms: Finlay-Marks syndrome; hereditary syndrome of lumpy scalp, odd ears and rudimentary nipples; SENS; SEN syndrome
Parent terms: is a autosomal dominant disease; is a hypospadias; is a ectodermal dysplasia; is a Muscle Hypotonia
